ectodermal dysplasia with facial dysmorphism and acral, ocular, and brain anomalies
Homo sapiens, GenCC gene-disease validity submissions

Identifier: MONDO:0032884

Genes (1):
- RHOA (ras homolog family member A): limited (unknown, Ambry Genetics)
